# Failure Of Blastocyst Formation MP:0012129

Organism: Mus musculus
Source: Enrichr library MGI Mammalian Phenotype Level 4 2024
Set type: genes associated with a phenotype
Resource: http://www.informatics.jax.org/

Genes (13):
Tmx2, Prpf4b, Snapc2, Mybbp1a, Pomt2, Polr1d, Aatf, Polr1a, Srsf3, Zfp407, Orc6, Rmp64, Sars1
